positive regulation of myeloid cell differentiation
Sus scrofa, Gene Ontology annotations

Any process that activates or increases the frequency, rate or extent of myeloid cell differentiation.

Identifier: GO:0045639
Synonyms: up regulation of myeloid cell differentiation; up-regulation of myeloid cell differentiation; upregulation of myeloid cell differentiation
Parent terms: is a positive regulation of cell differentiation; is a regulation of myeloid cell differentiation
Regulates: positively regulates myeloid cell differentiation
Child terms with annotated genes: positive regulation of myeloid leukocyte differentiation (32); positive regulation of erythrocyte differentiation (21); positive regulation of megakaryocyte differentiation (10); positive regulation of platelet formation (1)
Aspect: biological process
Evidence codes: IBA biological aspect of ancestor; IEA electronic annotation

Genes annotated directly (3):
- CSF3 (colony stimulating factor 3): involved in, IEA; IBA
- FES (FES proto-oncogene, tyrosine kinase): involved in, IEA
- HOXA5 (homeobox A5): involved in, IEA

Further genes annotated to more specific terms (58):
- ABCB10 (ATP binding cassette subfamily B member 10)
- ACVR1B (activin A receptor type 1B)
- ACVR2A (activin A receptor type 2A)
- BRD1 (bromodomain containing 1)
- CCR1 (C-C motif chemokine receptor 1)
- CD4 (CD4 molecule)
- CD74 (CD74 molecule)
- CSF1 (colony stimulating factor 1)
- CTNNBIP1 (catenin beta interacting protein 1)
- DCSTAMP (dendrocyte expressed seven transmembrane protein)
- EEIG1 (estrogen-induced osteoclastogenesis regulator 1)
- ETS1 (ETS proto-oncogene 1, transcription factor)
- EVI2B (ecotropic viral integration site 2B)
- GATA1 (GATA binding protein 1)
- GLUL (glutamate-ammonia ligase)
- HAX1 (HCLS1 associated protein X-1)
- HCLS1 (hematopoietic cell-specific Lyn substrate 1)
- HMGB2 (high mobility group box 2)
- HSF1 (heat shock transcription factor 1)
- IFNG (interferon gamma)
- IL12B (interleukin 12B)
- IL23A (interleukin 23 subunit alpha)
- IL34 (interleukin 34)
- INHBA (inhibin subunit beta A)
- ISG15 (ISG15 ubiquitin like modifier)
- KDM1A (lysine demethylase 1A)
- LEF1 (lymphoid enhancer binding factor 1)
- MAPK14 (mitogen-activated protein kinase 14)
- MED1 (mediator complex subunit 1)
- MIMS2 (mitochondrial inner membrane scaffold 2)
- MTURN (maturin, neural progenitor differentiation regulator homolog)
- OCSTAMP (osteoclast stimulatory transmembrane protein)
- PITHD1 (PITH domain containing 1)
- PLA2G3 (phospholipase A2 group III)
- POU4F1 (POU class 4 homeobox 1)
- POU4F2 (POU class 4 homeobox 2)
- PPARGC1B (PPARG coactivator 1 beta)
- PRKDC (protein kinase, DNA-activated, catalytic subunit)
- RAB7B (RAB7B, member RAS oncogene family)
- RCOR1 (REST corepressor 1)
- RHEX (regulator of hemoglobinization and erythroid cell expansion)
- RIPK1 (receptor interacting serine/threonine kinase 1)
- SCIN (scinderin)
- STAT1 (signal transducer and activator of transcription 1)
- STAT3 (signal transducer and activator of transcription 3)
- STAT5B (signal transducer and activator of transcription 5B)
- TAL1 (TAL bHLH transcription factor 1, erythroid differentiation factor)
- TESC (tescalcin)
- TGFB1 (transforming growth factor beta 1)
- THPO (thrombopoietin)
- TNF (tumor necrosis factor)
- TNFRSF11A (TNF receptor superfamily member 11a)
- TNFSF11 (TNF superfamily member 11)
- TRAF6 (TNF receptor associated factor 6)
- TREM2 (triggering receptor expressed on myeloid cells 2)
- TRIB1 (tribbles pseudokinase 1)
- TYROBP (transmembrane immune signaling adaptor TYROBP)
- ZNF16 (zinc finger protein 16)
